Organism: Mus musculus
Source: Gene Ontology annotations
Aspect: biological process
Evidence codes: IEA electronic annotation; ISO sequence orthology

Genes annotated directly (1):
- Bmp2 (bone morphogenetic protein 2): involved in, IEA; ISO

GO term: negative regulation of calcium-independent cell-cell adhesion
Any process that stops, prevents, or reduces the frequency, rate or extent of calcium-independent cell-cell adhesion.
Identifier: GO:0051042
Synonyms: down regulation of calcium-independent cell-cell adhesion; down-regulation of calcium-independent cell-cell adhesion; downregulation of calcium-independent cell-cell adhesion
Parent terms: is a negative regulation of cell-cell adhesion; is a regulation of calcium-independent cell-cell adhesion
Regulates: negatively regulates calcium-independent cell-cell adhesion
